GO term: plasmacytoid dendritic cell differentiation
Species: Macaca mulatta
Database: Gene Ontology annotations
Description: The process in which a relatively unspecialized hemopoietic precursor cell acquires the specialized features of a plasmacytoid dendritic cell.
Identifier: GO:0002273
Parent terms: is a plasmacytoid dendritic cell activation; is a dendritic cell differentiation
Aspect: biological process
Evidence codes: IEA electronic annotation

Genes annotated directly (1):
- IRF8 (interferon regulatory factor 8): involved in, IEA
